Organism: Rattus norvegicus
Source: singleCellBase
Tissue: Kidney

Markers, PMID 30948627 (1):
- C1qc (complement C1q C chain)

Cell type: Macrophages, Kidney
Subtypes: Resident macrophages
Papers: Single-Cell RNA Sequencing Identifies Candidate Renal Resident Macrophage Gene Expression Signatures across Species
